Relations of Homo sapiens SASH1 in MSigDB transcription factor motif sets, through Pathway Commons

SASH1 has its expression controlled by FOXO4; RFX1; SOX9; TCF3.